Kinase: PRKCE (protein kinase C epsilon)
Species: Homo sapiens
Database: KEA3, GTEx.coexp library
Content: genes co-expressed with the kinase across GTEx samples

Co-expressed genes (300):
SNAP25-AS1, KCNJ9, ZDHHC22, NECAP1, STXBP1, ROBO2, MAP2K4, LRRC4, GABBR2, GPR162, APBA2, YWHAH, GABRG2, PACSIN1, RIMS3, DIRAS2, MIR124-2HG, ATP6V1G2, SNPH, KRT222, FRMPD4, GDPD1, DLG4, FBXO41, STMN2,
KCNA1, SHANK1, BRSK1, SGTB, GRIA2, ADCY1, ATP6V0A1, KIF3A, ADD2, PRRT1, PGM2L1, PAK1, TMEM132D, RTN3, KCNQ2, KLC1, PTPRR, FAM81A, TMEM59L, FBLL1, ATP6V1C1, PHF24, KCNC2, GAP43, HTR5A-AS1,
CTXN2, FAM120A2P, FAM131B, R3HDM1, SCAMP5, CCK, PRKCZ, KCTD16, LINGO1, KIAA1549L, IQSEC2, NMNAT2, CCDC184, HCN1, GPRASP3, DPF1, ENC1, CAMK2A, CELF4, FAM171A2, C1QL3, GRIN2A, DOC2A, GABRB2, PPP3R1,
BMERB1, ZNF365, SYT13, NAP1L2, NYAP1, SMIM13, CLVS1, SYN1, AGBL4, SAMD12, PFN2, B4GALNT1, ACTL6B, CDK14, MAPK9, SAMD14, RAB6B, STX1B, CACNG7, RAB15, NSF, AGAP3, CHN1, IGSF21, ASIC2,
SVOP, GABRA1, HECW1, SCN3B, BRINP1, CACNG2, SLC4A10, SYNGR3, RAB3A, RPH3A, RNFT2, GNG3, FAIM2, RS1, AP3M2, BEND6, RAB39B, MAGEE2, ADGRB3, KIF3C, MAGEE1, SCAI, TTC7B, NELL2, GRM7,
VSNL1, NOS1AP, SYT3, CLEC2L, TTC9B, SV2B, CAMTA1, FAM241B, DAGLA, AAK1, HPCAL4, LRRTM2, C11orf87, C1orf216, MAPK8IP2, TAGLN3, DNAJC6, BEX5, DLGAP1, SH3GL2, IQSEC3, KCNIP4, SLC17A7, YWHAG, SPOCK2,
FAM163B, CPLX2, GPRIN1, KCNV1, CNTNAP1, SCN8A, ACSL6, RIMKLA, ELAVL4, TAFA1, SNAP25, IDS, MLLT11, SLC6A17, CEND1, BSN, UNC5A, CA10, SEPTIN3, DNM1, KCNA2, SYP, SYT1, HMGCLL1, GPM6A,
MAP1A, JPH4, TRIM37, OLFM3, GRIA4, ANK2, MAP2, NAP1L3, CHRNB2, KCNAB2, SNCB, CAMTA2, SCN2B, WDR7, NEUROD6, CADM2, RGS7, RIMS1, CLIP3, DNM3, PAK5, GABRA3, KIAA0319, RIPPLY2, NAPB,
NOL4, FRRS1L, CREG2, NRIP3, PPP1R9B, OLFM1, CSMD1, TTBK1, KIF5C, MOAP1, ICAM5, PABPC1L2A, MAPT, CACNA1B, HTR5A, NRXN1, GDAP1L1, PDZD4, CDH10, LINC01963, ARHGAP44, NPTXR, ANKRD34C-AS1, LRFN2, MYT1L,
CALM3, PRKAR1B, CPNE6, NALF1, GDI1, ERC2, APBA1, AMPH, GRIA1, CNKSR2, MYO5A, EPHA5, DYNC1I1, RASGRF1, SYNGR1, MAP7D2, PLPPR5, SV2A, UNC13A, ARHGDIG, SLC12A5, GDAP1, LYSMD2, RTN1, SCN1A,
TMEM151B, TMEM132E-DT, PGBD5, AP3B2, KCNH1, SEZ6L, SYN2, LINC02389, RALYL, CDH18, SSTR4, VAMP2, SYNJ1, AGAP2, SLC25A22, TRAPPC6B, RUNDC3A, STX1A, ATCAY, NDRG3, OPCML, CALM1, SULT4A1, INA, ATP2B3,
ARK2C, PDXP, ATP2B2, EIF4E1B, JPH3, FAM234B, LHFPL4, PREPL, CALHM1, GABRB3, GRIN1, GLRB, CDK5R1, NOVA2, NRG3, PABPC1L2B, CACNG8, PI4KA, FSD1, ATP1A3, SNAP91, KIAA0513, TAFA2, STMN3, ATP6V1A
